Organism: Homo sapiens
Source: miEAA, NPInter mature

microRNAs (3):
- hsa-miR-369-3p
- hsa-miR-374a-3p
- hsa-miR-374b-3p

microRNA set: NONHSAG054604
